# PMC7300082-41598 2020 66556 MOESM11 ESM.xlsx-Supplementary Table 10-EGR3 EGR3

Organism: Homo sapiens
Source: Enrichr library Rummagene transcription factors
Set type: gene sets mined from supplementary tables of open-access papers
Resource: https://rummagene.com/

Genes (56):
VEGFA, TPBG, DCAF11, FMO3, COL7A1, AK5, CDC42EP2, KAT2A, HACL1, CYP2C19, UBE2L3, ALDH1A3, POLR1D, DKK4, ACAA1, AQP9, DPP4, CYP2C18, GCG, SRXN1, CYP11B1, ITGB1, RACGAP1, AMBN, ATP8B1,
HSD17B7, SP110, BMP1, TNNT1, TMBIM6, CDKN2C, NRIP1, CYP11B2, RASA1, ATP5F1B, SLC2A3, ACVR1B, BMPR1A, SLC2A14, PIKFYVE, SAT1, EXOSC2, CGA, PRDM2, CYP2C9, TFPI, UBE2L5, IDH1, FAM162A, ICA1,
OLR1, PSMB8, WDR74, CDKN1B, NASP, VLDLR

Study: PMC7300082
